# cytoplasmic translational initiation (GO:0002183)

Organism: Saccharomyces cerevisiae
Source: YeastEnrichr library GO Biological Process 2018
Set type: genes annotated to a Gene Ontology biological process

Genes (18):
TIF11, BUD27, TIF5, SUI1, TMA64, PAT1, FUN12, GCD11, SUI2, CLU1, TMA20, SUI3, TIF34, TIF35, TIF3, TMA22, RPG1, PRT1
